Gene list: SK-GT-4
Species: Homo sapiens
Database: Harmonizome dataset COSMIC Cell Line Gene Mutation Profiles
Set type: cell line
Association: gene-cell line associations by mutation of gene in cell line
Measurement: gene mutation by data aggregation

Genes (333):
ABCC8, ACADS, ACOT12, ADAM22, ADAMTS10, ADAMTSL3, ADCY2, ADCY4, ADCY9, ADGRF3, ADGRL1, AFDN, AGFG1, AK9, AKAP7, AMPH, ANKRD11, ANKRD31, AP5Z1, APOA4, APOL1, ARFGAP1, ARHGAP9, ASCL4, ASIC2,
ASPDH, ATG2B, ATG4A, ATP13A2, ATP9B, ATR, BBS12, BBX, BCAS3, BCL9L, BCO1, BLTP1, BLTP2, BRWD1, BSCL2, CADPS, CAPS, CARD10, CASQ1, CCDC59, CCDC91, CCL4L1, CCNJL, CD14, CD44,
CDH23, CDH3, CDH8, CDK12, CDK14, CENATAC, CEP290, CEP295, CERCAM, CHEK2, CHRNB4, CILK1, CISH, CKAP4, CLASRP, CLDN17, CLEC12B, CLTC, CMAHP, CNTNAP1, CNTNAP4, COL11A1, COL27A1, COL6A6, CRIPAK,
CRYBG3, CTNNAL1, CUBN, DCBLD2, DCDC2, DCHS1, DCHS2, DDX12P, DDX55, DENND4C, DHX15, DLGAP2, DNAH6, DNASE2B, DOCK7, DOK7, DSC1, DSCAM, DUSP22, EFCAB6, EHMT1, ELAPOR1, ELMO1, ELMO3, ELOB,
ELOVL2, ENTREP2, F10, F11R, FAM24A, FBXL18, FCN2, FCRL4, FDXR, FHOD1, FKBP5, FLG, FLII, FNDC5, FOXK1, FOXN2, FRMD3, GADD45A, GALNT8, GAN, GARS1, GCKR, GEN1, GGN, GINS2,
GJB6, GLDC, GPATCH1, GRAMD1C, GRIA1, GYPA, GZMB, HACL2, HASPIN, HCAR2, HELB, HELZ, HRG, HSPA8, IGFBPL1, IL7R, ILF3, INHBA, IPO11, JMJD6, JUP, KHDRBS2, KIAA0408, KIR2DL1, KIR2DL3,
KIRREL3, KPRP, KRAS, KRT17P1, KRTAP10-2, KRTAP10-9, LACRT, LIFR, LIG3, LPAR2, LRBA, LRP1, LXN, MACF1, MAP3K20, MAP6, MCC, MCOLN1, MEIS2, METTL3, MFNG, MKLN1, MROH7, MRPS10, MSH2,
MTMR6, MUC1, MUC12, MUC19, MUC2, MUC3A, MUC3B, MYO10, MYO1F, MYO3B, N4BP2L2, NACA, NANS, NEK9, NEUROD6, NINJ2, NLRP4, NOTCH1, NPDC1, NUBP1, NUP210L, NWD1, OBI1, OLFML2B, OR1M1,
OR4N5, OR51Q1, OR5H6, OR5L1, OR8D4, OR8S1, OR8U3, OTOG, OTOGL, PADI2, PARP11, PCDHA11, PCDHGB6, PCSK1, PCSK2, PDE3B, PDE6B, PEAK1, PENK, PHC1, PHKB, PIAS4, PIK3C2G, PIK3CA, PNLIP,
POLI, POM121L12, POU1F1, PPIL2, PPP2R3C, PRDM1, PREX2, PRMT6, PRRT2, PRTG, PSD4, PSG4, PTCHD4, PTGS1, PTK2B, PTPRH, PTPRN2, PYCR1, RAPH1, RASA2, RBBP8, RECQL4, RELB, RFWD3, RHPN2,
RIMS1, RNASE9, RNF138, ROR1, RPH3A, RPUSD4, RTEL1, SDHA, SGSM3, SH3YL1, SIGLEC12, SLC25A41, SLC39A10, SLC7A8, SMARCA4, SMC4, SNX11, SON, SPATA19, SPATA31D1, SPATA31D4, SPECC1, SPG7, ST7L, STAR,
STK32B, SUSD1, SYCP2, SYT4, SZT2, TAAR1, TAS1R2, TBX5, TCF21, TCHHL1, TCP11, TDRD9, TEX15, TM2D1, TMEM214, TMPRSS11F, TMUB1, TNFSF18, TNK2, TOMM40L, TP53, TRAPPC4, TRIM42, TRIM65, TRIML1,
TRPM5, TTN, TUBB4B, TUBGCP6, TXNRD3, U2SURP, UBE2Q2, UGT1A4, UGT2B11, USH1C, USP17L2, UTP20, VEZF1, VSIG10, WASHC5, WFS1, XYLT1, ZBTB41, ZEB2, ZFYVE26, ZNF124, ZNF135, ZNF174, ZNF396, ZNF431,
ZNF467, ZNF519, ZNF550, ZNF570, ZNF585B, ZNF605, ZRANB3, ZSCAN32
